UIMC1 (Homo sapiens): relations recorded in curated interaction databases

UIMC1 interacts with ABRAXAS1 (IntAct/DIP/BioGRID/HPRD) [PMID 17525340, 17643121, 17643122, 18077395, 19015238, 19261746 and 13 more]; ABRAXAS2 (IntAct/BioGRID) [PMID 19615732]; ALB (IntAct/BioGRID) [PMID 19615732]; AMOT (IntAct/BioGRID) [PMID 19615732]; ATP8A2 (BioGRID) [PMID 17621610]; AURKA (BioGRID) [PMID 32989298]; BABAM1 (IntAct/BioGRID) [PMID 19261746, 19261748, 19261749, 19615732, 21282113, 26186194 and 4 more]; BABAM2 (IntAct/BioGRID) [PMID 17525341, 19015238, 19261746, 19261748, 19261749, 19615732 and 3 more]; BAG5 (IntAct/BioGRID) [PMID 19615732]; BARD1 (IntAct/BioGRID) [PMID 17525341, 19615732]; BLM (IntAct/BioGRID) [PMID 23708797]; BRCA1 (IntAct/DIP/BioGRID) [PMID 17525340, 17525341, 17525342, 17621610, 17643121, 19202061 and 16 more]; BRCA2 (BioGRID) [PMID 29499138]; BRCC3 (IntAct/DIP/BioGRID) [PMID 17525341, 18077395, 19015238, 19202061, 19261746, 19261748 and 8 more]; BRD4 (BioGRID) [PMID 32416067]; C1QBP (BioGRID) [PMID 23264621, 28842250]; CAPZA1 (IntAct/BioGRID) [PMID 19615732]; CAPZB (IntAct/BioGRID) [PMID 19615732]; CASK (IntAct/BioGRID) [PMID 19615732]; CBX3 (BioGRID) [PMID 34079125]; CCNA2 (IntAct/BioGRID) [PMID 19615732]; CDK1 (IntAct/BioGRID) [PMID 19615732, 23264621]; CDPF1 (BioGRID) [PMID 33961781]; CEP57 (HPRD) [PMID 12954732]; COMMD8 (IntAct/BioGRID) [PMID 28514442, 33961781].
UIMC1 interacts with COPS2 (IntAct/BioGRID) [PMID 19615732]; CPNE1 (IntAct/BioGRID) [PMID 19615732]; CREBBP (BioGRID) [PMID 28680062]; CUL3 (BioGRID) [PMID 35563538]; DCTN1 (IntAct) [PMID 32814053]; DLST (IntAct/BioGRID) [PMID 19615732]; DPY30 (IntAct/BioGRID) [PMID 19615732]; DVL2 (IntAct/BioGRID) [PMID 21516116, 29892012, 31515488]; ECPAS (BioGRID) [PMID 20682791]; ENTREP1 (IntAct) [PMID 34927784]; ERP44 (IntAct/BioGRID) [PMID 19615732]; ESR1 (IntAct/BioGRID) [PMID 17311814, 31527615]; ESR2 (BioGRID) [PMID 29509190]; F7 (IntAct/BioGRID) [PMID 19615732]; FANCG (BioGRID) [PMID 25132264]; G3BP1 (IntAct/BioGRID) [PMID 19615732]; G3BP2 (IntAct/BioGRID) [PMID 19615732]; GNL2 (BioGRID) [PMID 33961781]; H2AC20 (BioGRID) [PMID 19015238, 25132264]; H2AX (IntAct/BioGRID) [PMID 18001824, 29499138, 31501894]; H2BC10 (IntAct/BioGRID) [PMID 25281560, 34079125]; H2BC21 (BioGRID) [PMID 19015238]; H2BC4 (IntAct/BioGRID) [PMID 25281560, 34079125]; H2BC6 (IntAct/BioGRID) [PMID 25281560, 34079125]; H2BC7 (IntAct/BioGRID) [PMID 25281560, 34079125].
UIMC1 interacts with H2BC8 (IntAct/BioGRID) [PMID 25281560, 34079125]; H3-3A (BioGRID) [PMID 36089195]; H3-3B (BioGRID) [PMID 36089195]; H3C1 (IntAct/BioGRID) [PMID 29568061, 36089195]; H3C10 (IntAct/BioGRID) [PMID 29568061, 36089195]; H3C11 (IntAct/BioGRID) [PMID 29568061, 36089195]; H3C12 (IntAct/BioGRID) [PMID 29568061, 36089195]; H3C2 (IntAct/BioGRID) [PMID 29568061, 36089195]; H3C3 (IntAct/BioGRID) [PMID 29568061, 36089195]; H3C4 (IntAct/BioGRID) [PMID 29568061, 36089195]; H3C6 (IntAct/BioGRID) [PMID 29568061, 36089195]; H3C7 (IntAct/BioGRID) [PMID 29568061, 36089195]; H3C8 (IntAct/BioGRID) [PMID 29568061, 36089195]; H4C1 (BioGRID) [PMID 30804502]; H4C11 (BioGRID) [PMID 30804502]; H4C12 (BioGRID) [PMID 30804502]; H4C13 (BioGRID) [PMID 30804502]; H4C14 (BioGRID) [PMID 30804502]; H4C15 (BioGRID) [PMID 30804502]; H4C16 (BioGRID) [PMID 30804502]; H4C2 (BioGRID) [PMID 30804502]; H4C3 (BioGRID) [PMID 30804502]; H4C4 (BioGRID) [PMID 30804502]; H4C5 (BioGRID) [PMID 30804502]; H4C6 (BioGRID) [PMID 30804502].
UIMC1 interacts with H4C8 (BioGRID) [PMID 30804502]; H4C9 (BioGRID) [PMID 30804502]; HSPA4 (BioGRID) [PMID 23264621]; INO80B (IntAct/HPRD) [PMID 16169070]; LDLRAD4 (IntAct/BioGRID) [PMID 28514442]; LIN7C (IntAct/BioGRID) [PMID 19615732]; MAP2K2 (IntAct/BioGRID) [PMID 32707033]; MDC1 (IntAct/DIP/BioGRID) [PMID 21622030, 21857162, 22990118, 24240613, 29656893]; MDM2 (BioGRID) [PMID 19433585]; MOV10 (BioGRID) [PMID 22658674]; NAA40 (BioGRID) [PMID 33916271]; NAE1 (IntAct/BioGRID) [PMID 19615732]; NOP53 (IntAct/BioGRID) [PMID 19615732]; NR6A1 (BioGRID/HPRD) [PMID 12080054]; NRDC (IntAct/BioGRID) [PMID 19615732]; NXF1 (BioGRID) [PMID 22658674]; PARP1 (BioGRID) [PMID 25252691, 34079125]; PAXIP1 (BioGRID) [PMID 22990118]; PFAS (IntAct/BioGRID) [PMID 19615732]; PML (BioGRID) [PMID 34795231]; PPP1CC (BioGRID) [PMID 30344098]; PRKACG (IntAct/BioGRID) [PMID 32707033]; PRKN (IntAct) [PMID 32814053]; PYCR3 (IntAct/BioGRID) [PMID 19615732]; RAD23A (IntAct/BioGRID) [PMID 19013454, 32296183].
UIMC1 interacts with RAD51 (IntAct) [PMID 17525340]; RBBP8 (IntAct/BioGRID) [PMID 17525340]; RFC4 (IntAct/BioGRID) [PMID 19615732]; RICTOR (BioGRID) [PMID 35973513]; RIOX2 (IntAct/BioGRID) [PMID 28514442, 33961781]; RNF11 (IntAct) [PMID 32814053]; RNF4 (BioGRID) [PMID 29180619]; RPL27A (BioGRID) [PMID 33961781]; RPS27A (DIP) [PMID 23562397, 23823328]; RPS6 (BioGRID) [PMID 23264621]; S100A2 (BioGRID) [PMID 33961781]; SHMT2 (BioGRID) [PMID 22658674]; SKIL (IntAct/BioGRID/HPRD) [PMID 15231748]; SMC5 (IntAct) [PMID 36373674]; SNCA (IntAct) [PMID 32814053]; SPATA2 (IntAct/BioGRID) [PMID 19615732]; SSU72 (IntAct/BioGRID) [PMID 19615732]; SUMO1 (BioGRID) [PMID 23211528]; SUMO2 (BioGRID) [PMID 22689573, 23211528, 26719330, 32786267]; TEAD1 (IntAct/BioGRID) [PMID 35140242]; TERF2IP (BioGRID) [PMID 34079125]; THNSL1 (IntAct/BioGRID) [PMID 19615732]; TIPARP (BioGRID) [PMID 35439318]; TNKS (BioGRID) [PMID 26845027]; TNKS2 (BioGRID) [PMID 26845027].
UIMC1 interacts with TP53 (BioGRID) [PMID 19433585]; TP53BP1 (IntAct/BioGRID) [PMID 22884692, 29656893]; TRAIP (BioGRID) [PMID 26781088, 34867056]; TRIM25 (BioGRID) [PMID 29117863]; TRIM67 (BioGRID) [PMID 36215168]; UBA3 (IntAct/BioGRID) [PMID 19615732]; UBA52 (DIP) [PMID 23562397, 23823328]; UBB (DIP/BioGRID) [PMID 23562397, 23823328, 24039796]; UBC (IntAct/DIP/BioGRID) [PMID 17311814, 17525341, 19015238, 19261749, 19305427, 19536136 and 17 more]; UBE2I (IntAct) [PMID 19549727]; UBE2O (BioGRID) [PMID 34921745]; USP13 (BioGRID) [PMID 28569838, 29396516]; WBP2 (BioGRID) [PMID 27578003]; WDR48 (IntAct/BioGRID) [PMID 19615732]; ZMYM3 (BioGRID) [PMID 28242625]; ZRANB1 (BioGRID) [PMID 35944360].
UIMC1 is in a complex with ABRAXAS1 (CORUM) [PMID 17525340]; BARD1 (CORUM) [PMID 17525340]; BRCA1 (CORUM) [PMID 17525340]; RBBP8 (CORUM) [PMID 17525340].